ossification
Gallus gallus, Gene Ontology annotations

The formation of bone or of a bony substance, or the conversion of fibrous tissue or of cartilage into bone or a bony substance.

Identifier: GO:0001503
Synonyms: bone biosynthesis; bone formation; osteogenesis
Parent terms: is a multicellular organismal process
Child terms with annotated genes: osteoblast differentiation (40); bone mineralization (18); replacement ossification (6); ossification involved in bone maturation (4)
Aspect: biological process
Evidence codes: IBA biological aspect of ancestor; IEA electronic annotation; ISA sequence alignment; TAS traceable author statement

Genes annotated directly (2):
- MSX1 (msh homeobox 1): involved in, TAS PMID:15642085
- PTN (pleiotrophin): involved in, ISA PMID:19526365

Genes annotated directly: involved in, IBA (6):
- CLEC3A (C-type lectin domain family 3 member A)
- RUNX1 (runt-related transcription factor 1)
- RUNX2 (runt related transcription factor 2)
- RUNX3 (runt related transcription factor 3)
- SOST (sclerostin)
- TNFRSF11A (TNF receptor superfamily member 11a)

Genes annotated directly: involved in, IEA (15):
- A0A8V0YYD2
- ADAMTS12 (ADAM metallopeptidase with thrombospondin type 1 motif 12)
- ATP6V0A4 (ATPase H+ transporting V0 subunit a4)
- CLEC3B (C-type lectin domain family 3 member B)
- DHX36 (DEAH-box helicase 36)
- EIF2AK3 (eukaryotic translation initiation factor 2 alpha kinase 3)
- EXT1 (exostosin glycosyltransferase 1)
- FZD9 (frizzled class receptor 9)
- GDF2 (growth differentiation factor 2)
- IBSP (integrin binding sialoprotein)
- MESDC2 (mesoderm development candidate 2)
- SOX9 (SRY-box 9)
- SPP1 (secreted phosphoprotein 1)
- TMCO1 (transmembrane and coiled-coil domains 1)
- TMEM119 (transmembrane protein 119)

Further genes annotated to more specific terms (54):
PTHLH, GLI1, ANKH, SMAD5, INPPL1A, SEMA4D, BMP7, PTH, BMP4, BGLAP, PHOSPHO1, LGR4, FHL2, BMPR2, BMPR1A, NOG, METTL7A, ATF4, COL1A1, WISP1, IGFBP2, ENPP1, MMP13, NPR2, BMPR1B,
LIMD1, ANXA2, CER1, CTNNB1, CYP24A1, GDF10, A0A8V0YYM3, GLIS1, SH3PXD2B, PRICKLE1, A0A8V0XYB6, EPHA2, MAPK11, TNN, SFRP1, FIGNL1, MYOC, PANX3, DLX5, BMP2, ALPL, IGF1, ATVR1, IGFBP5, PTPRB,
A0A8V0X5B8, IGF2, BGN, SBDS
